VEZF1 (vascular endothelial zinc finger 1)
Homo sapiens, ChEA3 tissue library, upper GI

Content: genes co-expressed with the factor in samples of this tissue

Co-expressed genes (300):
HMGB1P3 CFAP53 SLC25A41 CCDC148 CCDC39 CEP290 CFAP263 CFAP299 FHAD1 RP11-1072C15.1 CCDC191 SPEF2 CFAP184 NHLRC4 DDX55P1 CFAP45 IL19 DRD1 AURKAP1 CCDC146 ALMS1P1 DNAI3 ZNF66 DCDC1 AL356289.1
LINC00933 WDR49 MNS1 ERBB4 RP11-339B21.8 METRN RSPH4A SPAG16 PMS2P6 VWA3B PNISR RIBC2 VNN1 IFTAP XPC KIAA2012 AADACL2 BLK KCNC1 CCDC181 AC006978.6 VIM NACAP5 TSNAXIP1 ANKRD26
CNTRL MAN1A2 BEND2 SPAG17 SRL OVCH2 ANKRD36 RP9P TTC16 CFAP36 CFAP92 SUDS3 SPATA2P1 RP11-147L13.7 RP11-483G21.3 RP11-313P13.4 DNAI7 AK9 ZNF829 IGSF10 DNAAF11 GLB1L3 TMEM161BP1 TTC29 ANKRD11
GDF5 RPGR OR4A14P CSPP1 BCAS4 TRMT9B DNAH12 TYR CFC1B PPP6R2 SMARCE1 RP11-339B9.1 AKAP8L PDZD7 BBS1 DYNC2I1 MED12L SRSF11 CCDC157 FRG1DP LZTFL1 HLA-F RP11-20I20.1 FAM81B MEIG1
NKAIN3 FRG1EP HSP90AB4P VWA3A CHCHD6 CEP152 DNAH11 DNAAF4 SNTN LRRC46 S1PR3 RP11-473O4.1 CTSLP8 ALG13 AK7 SLC44A5 MTND5P29 DNAH3 CFAP57 MTCYBP19 KDM4C GFRA1 HMGN1P3 MLF1 CIRSR
SCAF4 RHPN1 CYP7A1 CREG2 CFAP73 NUCKS1 NBPF9 BMP6 DNAJC3 RPL26P19 PHIP DMRTA1 OTUD4 TMF1 RP11-240E2.2 SOX5 PUS1 RPS27AP1 KIF21A IK GON4L FNIP2 DEUP1 C16orf46 UPF2
CFAP43 NOM1 HSFX2 ARL6IP5 TLCD2 CLXN CFAP210 GABRA2 POU2AF1 MB NHLRC3 TUBA4B BORCS8 RP11-341D18.2 G6PC3 RPL21P126 RP11-583F2.1 ANP32E NUPR1 FAM216B OGN TTL AP000797.2 SPOCK3 TRIM22
ELOA3BP GTF2F1 SLC15A3 RP11-613C6.4 STRADBP1 TSHB FGGY AP000949.1 CUBNP2 FLRT2 TLL2 INSM2 DNAH6 RIT2 FAM90A3 VN1R12P FAM90A18 FAM90A19 CTC-325H20.7 FAM90A16 FAM90A9 FAM90A14 FAM90A5 FAM90A15 TRMT13
GLIPR1L1 CHD1 ANKUB1 ARID4B GCC2 MEIOC FLJ42102 NMUR2 RP11-751K21.1 RP11-269G24.8 TPPP3 RP11-374M1.10 SMCO3 SNRNP27 HNRNPA1P2 CCDC13 MAP1A MAGEB16 TSPAN19 IBSP LARP1BP1 UACA BMPER MYO6 ZNF815P
CTD-2262B20.1 NANOS1 CFAP144 CIB1 RPS24P7 PTTG3P HLA-V ARL6IP1P2 RP11-442P12.2 TSEN2 PIEZO2 RP11-715L17.1 RP11-324F21.1 CCDC81 ZNF852 RAB40C ZNF711 ATP2C2 PRICKLE3 KDM5A CCDC93 RP5-1092L12.2 EIF4EP5 CICP9 RP11-149F8.3
TSLIG2 FILIP1 TSGA10 RPL12P26 TUBGCP5 OTUD3 RP11-58E21.1 TECRL CDH8 DRC9 CHRNA4 UBBP5 ZNF621 STK33 RP11-437B10.1 HDDC2 GALK1 CLDN7 CTB-85P21.1 CT45A7 ADAMTSL3 PRPF40A NPAP1P3 SERPINI2 MORF4L1
WDR70 IFT74 DMAC2 GTPBP3 DIO3 AP000705.8 RP11-371A22.1 TPM4P1 DYNC2LI1 NPM2 ZNF585B AC090094.1 CYP2T3P DRC11 COL1A1 PMP2 BOD1L1 TSNAX-DISC1 CDHR3 PATL1 GEMIN8 SPAG8 ARL6IP1 OR7A17 KBTBD3
